Transcription factor: ZNF737 (zinc finger protein 737)
Species: Homo sapiens
Database: ChEA3 tissue library, brain
Content: genes co-expressed with the factor in samples of this tissue

Co-expressed genes (300):
DCHS2 USP9YP13 ACTG1P22 ANKRD36BP2 UBE2Q2P4Y UBE2Q2P5Y MAP2 JAKMIP2 HTN3 ZNF638 FAT3 DPYSL2 CSMD3 AKT3 ASB3 CHD9 CYSLTR1 NFIA ZNF736 TCF4 HDX RP11-153M7.3 KLHL24 HTN1 ORC4
SOX4 WDPCP ABCD2 ZNF91 LDHAL6CP BAZ2B TULP4 TMEM182 AKR1B15 MATR3 PCM1 TAOK1 KPNA5 NBEA FAM171B PGAP1 BIRC6 ARHGAP5 PPP1R9A ZNF417 ZNF483 FGD4 DDX6 DGKB LRRC7
TMEM212 SKIL CSRNP3 EPPIN RB1CC1 SNTG1 BLOC1S6 ZNF286A ATF2 BTBD8 ALPK1 RP11-1070B7.3 MORC4 SLC22A25 ZNF451 RP11-749H20.3 ZMYM2 AC008072.1 FNIP1 NEDD4 TMEM45A FTO RIMBP3 VPS13B ASTN2
VPS13C EML2 FBXL20 NOP56P2 RDH16 NRSN1 WDR17 CFAP54 EIF4E KCNE4 ZDBF2 NFIB NDST3 CTD-2554C21.2 ATM EPHA6 FAM241A SBNO1 ST18 GADL1 AL023806.1 SULT1B1 STMN1 FRYL EYS
SUB1 BCL11A LRIG2 RPAP2 MGA AP002962.1 VPS13A CHP2 WNK3 ARHGAP15 KLHL28 MPPED2 HNF4GP1 PARP15 ETNK1 IL1RAPL1 SHC4 SMG1P1 CFAP69 ADGRB3 HAPSTR1 POLR2B KIDINS220 CDKAL1 SESN3
CPLANE1 MCTP2 DNAH7 SLC30A2 ZC3H11D RFTN2 TIGD1 DST LINC02898 TMEM33 SACS RLIM FRK PCMTD1 CPN2 ROBO2 HDAC9 APC PTPN4 CYB5R4 PHIP ABCA9 CREB1 DGKI PHC3
SHISA9 RP11-460G11.2 PCDH9 LRP1B CEP170 DCX ATP9B VCPIP1 MIPOL1 AKAP6 ABCC9 AKAP5 WDFY3 CCSER1 ZNF626 KYNU SPATA6L ZNF160 SOS2 SETD2 EDEM3 APLF MED13 ZBTB37 TBC1D8B
RPL39P29 UGGT2 ANKRD36 KCNA4 KDM5B ACSM2A NUP43 CEP350 OGA RALGAPA1 JMJD1C AK9 ZNF708 ZNF253 ADGRL3 PTEN DNAH6 MRPL42 GPR63 BLTP1 KCNH7 N4BP2L2 UBR2 CBX5 DZIP3
POTEC SLC8A1 KANSL1L PLA2G7 HERC1 SOX11 PPP1R12A ZNF680 RASEF FASTKD1 RABGAP1L REXO1L1P POU5F2 EFCAB6 SDCCAG8 SUCLG2P4 APELA DELEC1 PIKFYVE INSR KCNQ3 ZNF841 ANK2 LCLAT1 TTN
WHAMMP2 UBR5 SLC5A1 TPH2 HECTD1 USP33 HERC4 RAPGEF2 MAP1B NAV3 ADAM18 SNX27 MYO9A CCDC125 FSIP2 KDM5A TOGARAM1 ALMS1 KMT2C DGKH TNIK KLF8 GRIA2 PAK3 ANKRD36C
IGFL4 SSBP2 ODF2L MIB1 CRB1 TRPM7 RGPD6 CDKL5 ANKRD20A19P TEX35 TNRC6B NDST4 SYT16 TCAF2 CAPS2 SF3B1 USP34 PEG3 PCDHA4 ARID2 OSBPL8 ARB2A ZNF106 NYAP2 AC090625.1
C6orf62 OPHN1 HIPK3 MTND4P21 SHPRH ZNF727 CCDC88A SAR1B ZNF460 DMXL2 SULT1C5P RUFY3 LIN7C SLC38A6 ZFP14 PPIP5K2 AGO3 BRAF TUBA1A NSFP1 LRP12 TET2 MIER1 LCOR REV3L
